Organism: Canis lupus familiaris
Source: Gene Ontology annotations
Aspect: biological process
Evidence codes: IBA biological aspect of ancestor; IEA electronic annotation

Genes annotated directly (2):
- SLC35B3 (solute carrier family 35 member B3): involved in, IEA
- SLC35B2 (solute carrier family 35 member B2): involved in, IBA; IEA

GO term: 3'-phosphoadenosine 5'-phosphosulfate transport
The directed movement of 3'-phosphoadenosine 5'-phosphosulfate, a naturally occurring mixed anhydride synthesized from adenosine 5'-phosphosulfate, into, out of or within a cell, or between cells, by means of some agent such as a transporter or pore.
Identifier: GO:0046963
Synonyms: 3'-phosphoadenosine 5'-phosphosulphate transport; adenosine 3'-phosphate 5'-phosphosulfate transport; PAPS transport
Parent terms: is a purine ribonucleotide transport; is a adenine nucleotide transport; is a sulfur compound transport
Child terms with annotated genes: 3'-phospho-5'-adenylyl sulfate transmembrane transport (2)
